# protein-glutamine N-methyltransferase activity

Organism: Sus scrofa
Source: Gene Ontology annotations
Aspect: molecular function
Evidence codes: IBA biological aspect of ancestor; IEA electronic annotation

Catalysis of the reaction: L-glutaminyl-[protein] + S-adenosyl-L-methionine = N(5)-methyl-L-glutaminyl-[protein] + S-adenosyl-L-homocysteine + H+.

Genes annotated directly (2):
- HEMK1 (HemK methyltransferase family member 1): enables, IBA
- HEMK2 (HemK methyltransferase 2, ETF1 glutamine and histone H4 lysine): enables, IEA

Further genes annotated to more specific terms (2):
- FBLL1 (fibrillarin like rRNA 2'-O-methyltransferase 1)
- FBL (fibrillarin)

Identifier: GO:0036009
Synonyms: protein glutamine N-methylase activity; protein glutamine N-methyltransferase activity
Parent terms: is a N-methyltransferase activity; is a protein methyltransferase activity; is a S-adenosylmethionine-dependent methyltransferase activity
Child terms with annotated genes: peptide chain release factor N(5)-glutamine methyltransferase activity (1); histone H2AQ104 methyltransferase activity (2)
